LINC02521
Homo sapiens, Enrichr library lncHUB lncRNA Co-Expression

Set type: genes whose expression correlates most with the named gene across public RNA-seq samples
Resource: https://amp.pharm.mssm.edu/lnchub/

Genes (100):
PLOD1, ARSB, PEAR1, ADAMTS4, SEC14L1, WDR64, HECW2, EXOC3L1, CDH13, GAS2L3, CCDC102B, ARHGEF15, FBXO17, TLR3, EGLN3, GRB10, COL4A2, ZNF366, DYSF, ECSCR, COL23A1, SYDE1, ARHGAP42, MYCT1, MCAM,
IKBIP, COXFA4L2, PDGFD, GJA4, KIRREL1, STARD8, SLC15A4, GIT2, MMRN2, LDB2, CLEC14A, ENPP3, APLN, BCL6B, ROBO4, PLVAP, NRP1, HILPDA, CDK18, NOTCH4, FLT1, INSR, TIE1, NPHP3-ACAD11, DLL4,
ANGPTL4, PCDH12, APOLD1, RGL1, PECAM1, FLT4, DIPK2B, OLFML2A, CDH5, TMEM204, ENG, POFUT4, VWF, OTOR, ZNF395, ESM1, TCHP, SCARF1, KDR, PDGFB, GJC1, WWTR1, NID1, ESAM, AFAP1L1,
FBXO16, RHOJ, SH2B3, COL4A1, SEMA5B, ADGRL4, ENPEP, ACAD11, DAB2, SYNPO, GIMAP6, CD93, GIMAP8, GPR4, ETS1, TM4SF18, KRABD3, ENPP2, ITGA1, PLXND1, NRIP2, LAMA4, ANGPT2, EXOC3L2, HEYL
